Organism: Homo sapiens
Source: Probes & Drugs

Targets (9):
- KCNJ11 (potassium inwardly rectifying channel subfamily J member 11): opener; drug target
- KCNJ1 (potassium inwardly rectifying channel subfamily J member 1): inducer
- LEF: biochemical pActivity 4.9
- ABCC9 (ATP binding cassette subfamily C member 9): opener; drug target
- FFP: biochemical pActivity 4.15
- KCNJ8 (potassium inwardly rectifying channel subfamily J member 8): activator
- TSHR (thyroid stimulating hormone receptor): biochemical pActivity 5.2
- PTGS1 (prostaglandin-endoperoxide synthase 1): inducer
- CYP1A2 (cytochrome P450 family 1 subfamily A member 2): biochemical pActivity 4.5

Compound: MINOXIDIL
